Factor: CPSF7 (cleavage and polyadenylation specific factor 7)
Species: Homo sapiens
Database: ChIP-Atlas target genes
Method: ChIP-seq peaks within 1 kb of the transcription start site, averaged over public experiments; at most 1,000 genes are listed

Genes ranked by mean peak score (8):
USP17L5, USP17L30, USP17L29, USP17L28, USP17L27, USP17L26, USP17L25, USP17L24
